Organism: Danio rerio
Source: FishEnrichr library Anatomy GeneRIF
Set type: genes linked to the term through PubMed papers that mention both

Genes (11):
- bmp4 (bone morphogenetic protein 4)
- cdh5 (cadherin 5)
- chsy1 (chondroitin sulfate synthase 1)
- erbb2 (erb-b2 receptor tyrosine kinase 2)
- fbn3 (fibrillin 3)
- has2 (hyaluronan synthase 2)
- med10 (mediator complex subunit 10)
- npnta (nephronectin a)
- nppa (natriuretic peptide A)
- nppb (natriuretic peptide B)
- tbx2b (T-box transcription factor 2b)

Gene list: cardiac jelly
